Organism: Homo sapiens
Source: Enrichr library Jensen COMPARTMENTS
Set type: proteins located in a subcellular compartment
Resource: http://compartments.jensenlab.org/

Genes (75):
- ADCYAP1R1 (ADCYAP receptor type I)
- AKAP6 (A-kinase anchoring protein 6)
- ATP1A1 (ATPase Na+/K+ transporting subunit alpha 1)
- ATP1A2 (ATPase Na+/K+ transporting subunit alpha 2)
- ATP1B1 (ATPase Na+/K+ transporting subunit beta 1)
- ATP1B3 (ATPase Na+/K+ transporting subunit beta 3)
- ATP2B4 (ATPase plasma membrane Ca2+ transporting 4)
- BMPR2 (bone morphogenetic protein receptor type 2)
- CAV1 (caveolin 1)
- CAV2 (caveolin 2)
- CAV3 (caveolin 3)
- CAVIN1 (caveolae associated protein 1)
- CAVIN2 (caveolae associated protein 2)
- CAVIN3 (caveolae associated protein 3)
- CBL (Cbl proto-oncogene)
- CDH1 (cadherin 1)
- CDH13 (cadherin 13)
- CDH15 (cadherin 15)
- CDH2 (cadherin 2)
- CLN3 (CLN3 lysosomal/endosomal transmembrane protein, battenin)
- CORO1C (coronin 1C)
- CTNNA1 (catenin alpha 1)
- CTNNB1 (catenin beta 1)
- DLC1 (DLC1 Rho GTPase activating protein)
- EFNA5 (ephrin A5)
- EHD2 (EH domain containing 2)
- EZR (ezrin)
- F2R (coagulation factor II thrombin receptor)
- FLOT1 (flotillin 1)
- FLOT2 (flotillin 2)
- HCK (HCK proto-oncogene, Src family tyrosine kinase)
- HDAC6 (histone deacetylase 6)
- HMOX1 (heme oxygenase 1)
- HTR2A (5-hydroxytryptamine receptor 2A)
- INSR (insulin receptor)
- IRS1 (insulin receptor substrate 1)
- JAK2 (Janus kinase 2)
- KCND2 (potassium voltage-gated channel subfamily D member 2)
- KCNMA1 (potassium calcium-activated channel subfamily M alpha 1)
- KIF18A (kinesin family member 18A)
- LCP2 (lymphocyte cytosolic protein 2)
- LIPE (lipase E, hormone sensitive type)
- LRP4 (LDL receptor related protein 4)
- LRP8 (LDL receptor related protein 8)
- LRRK2 (leucine rich repeat kinase 2)
- MAPK1 (mitogen-activated protein kinase 1)
- MAPK3 (mitogen-activated protein kinase 3)
- MLC1 (modulator of VRAC current 1)
- MYO1A (myosin IA)
- MYO1D (myosin ID)
- MYOF (myoferlin)
- NOS1 (nitric oxide synthase 1)
- NOS3 (nitric oxide synthase 3)
- P2RY12 (purinergic receptor P2Y12)
- PACSIN2 (protein kinase C and casein kinase substrate in neurons 2)
- PLVAP (plasmalemma vesicle associated protein)
- POPDC1 (popeye domain cAMP effector 1)
- PRKACA (protein kinase cAMP-activated catalytic subunit alpha)
- PRKAR1A (protein kinase cAMP-dependent type I regulatory subunit alpha)
- PRKAR2A (protein kinase cAMP-dependent type II regulatory subunit alpha)
- PTCH1 (patched 1)
- PTGIS (prostaglandin I2 synthase)
- PTGS2 (prostaglandin-endoperoxide synthase 2)
- RANGRF (RAN guanine nucleotide release factor)
- SCARB1 (scavenger receptor class B member 1)
- SCN5A (sodium voltage-gated channel alpha subunit 5)
- SELE (selectin E)
- SLC22A6 (solute carrier family 22 member 6)
- SLC2A1 (solute carrier family 2 member 1)
- SLC6A3 (solute carrier family 6 member 3)
- SMPD2 (sphingomyelin phosphodiesterase 2)
- SPRED1 (sprouty related EVH1 domain containing 1)
- SRC (SRC proto-oncogene, non-receptor tyrosine kinase)
- TGFBR2 (transforming growth factor beta receptor 2)
- TRPC4 (transient receptor potential cation channel subfamily C member 4)

Gene set: Plasma membrane raft
